# inositol phosphate catabolic process

Organism: Candidozyma auris
Source: Gene Ontology annotations
Aspect: biological process
Evidence codes: IEA electronic annotation

The chemical reactions and pathways resulting in the breakdown of an inositol phosphate, 1,2,3,4,5,6-cyclohexanehexol, with one or more phosphate groups attached.

Genes annotated directly (1):
- B9J08_002554: acts upstream of or within, IEA

Identifier: GO:0071545
Synonyms: inositol phosphate breakdown; inositol phosphate catabolism; inositol phosphate degradation
Parent terms: is a inositol phosphate metabolic process; is a polyol catabolic process; is a organophosphate catabolic process
